Organism: Caenorhabditis elegans
Source: WormCat

Genes (10):
cfim-1, dcap-1, dcap-2, dcs-1, dom-3, edc-3, edc-4, eol-1, patr-1, thoc-7

Category: mRNA functions: processing: decapping
